Organism: Homo sapiens
Source: Enrichr library Rare Diseases AutoRIF ARCHS4 Predictions
Set type: genes associated with a disease
Resource: https://amp.pharm.mssm.edu/geneshot/

Genes (200):
ABCC1 ABL1 ACO1 ACTN1 ACTN4 AKT1 AKT1S1 ALDH4A1 ANKRD52 ANO6 AP3D1 ARFGAP1 ARHGEF17 ATP2A2 ATRN BAG6 BCAR1 BCL2L2 BCL9L BMP1 BOK BSG CAPNS1 CARM1 CD151
CD248 CD81 CDC42BPB CDC42EP1 CENPB CHPF CHPF2 CKAP4 CLIC4 CLMP CLPTM1 CLUH CNOT12 COL18A1 COL6A1 CRIM1 CRTAP CTIF CTNNA1 CTNND1 CYB5R3 CYTH3 DAB2IP DAG1 DAPK3
DDR2 DVL1 EFEMP2 EHD2 EIF4G1 EPAS1 EPB41L2 ERF EVC EXT1 FBN1 FGFRL1 FKBP10 FKBP9 FLII FLNA FN1 FNDC3B FRMD6 FSTL1 GALNT2 GANAB GAS6 GBF1 GCN1
GPC1 GPR107 GTF3C1 HDLBP HEG1 HTRA1 INF2 INPPL1 INTS1 ISY1-RAB43 ITGB1 ITGB5 KHNYN KIF1C KIRREL1 LAMB1 LAMB2 LAMC1 LAMP1 LASP1 LGALS3BP LMNA LOXL2 LRP1 LRP5
LRRC59 LSS LZTS2 MAP4 MGAT4B MINK1 MMP14 MOGS MPRIP MRC2 MXRA8 MYH9 MYL9 MYO1C MYOF NAGLU NCOR2 NDST1 NFE2L1 NIBAN2 NID1 NOMO1 NOMO2 NOP9 NUCB1
OSMR P4HB PALM2AKAP2 PARVA PC PDGFRB PIEZO1 PLEKHM2 PLOD1 PLOD3 PLXNA1 PLXNB2 POFUT2 POR PTK7 PTTG1IP PVR PXDC1 RAB11FIP5 RAD23B RRAS RRBP1 RUSF1 SASH1 SBF1
SCAF1 SDF4 SEC61A1 SEPTIN9 SERPINH1 SH3BP4 SH3PXD2A SHB SHC1 SKI SLC12A4 SLC39A14 SLC39A7 SLC4A2 SNX33 SNX9 SORBS3 SPTBN1 SUPT6H SURF4 SYDE1 TAOK2 TBC1D9B TEAD1 TFE3
TIMP2 TJP2 TM9SF4 TMBIM1 TMEM184B TMEM214 TMEM63B TNS2 TNS3 TPD52L2 TPM4 TRAM2 TRIO TRIP10 TSPAN9 TTYH3 TUBB6 UBE2Z UPF1 VASN VAT1 WDR1 YAP1 ZC3H7B ZDHHC5

Gene list: Insulin-resistant acanthosis nigricans type A
